alpha-1,4-glucan glucosyltransferase (UDP-glucose donor) activity
Caenorhabditis elegans, Gene Ontology annotations

Catalysis of the reaction: [(1->4)-alpha-D-glucosyl](n) + UDP-alpha-D-glucose = [(1->4)-alpha-D-glucosyl](n+1) + H+ + UDP.

Identifier: GO:0004373
Synonyms: glycogen (starch) synthetase activity; glyucogen (starch) synthase activity
Parent terms: is a alpha-1,4-glucan glucosyltransferase (NDP-glucose donor) activity; is a UDP-glucosyltransferase activity
Aspect: molecular function
Evidence codes: EXP inferred from experiment; IBA biological aspect of ancestor; IDA direct assay; IEA electronic annotation

Genes annotated directly (1):
- gsy-1 (Glycogen): enables, EXP PMID:24982189; IEA; IBA

Complexes and other annotated entities (1):
- Glycogen synthase-glycogenin complex: enables, IDA PMID:24982189
